erythropoietic protoporphyria
Homo sapiens, Rat Genome Database disease ontology annotations

An acute porphyria characterized by a deficiency in the enzyme ferrochelatase, leading to abnormally high levels of protoporphyrin in the tissue.

Identifier: DOID:13270
Synonyms: EPP; erythrohepatic protoporphyria; erythropoietic protoporphyrias; Ferrochelatase Deficiencies; Ferrochelatase Deficiency; Heme Synthetase Deficiencies
Parent terms: is a acute porphyria; is a Hepatic Porphyrias
Child terms with annotated genes: Erythropoietic Protoporphyria 1 (2); Erythropoietic Protoporphyria, X-Linked Dominant (1); Erythropoietic Protoporphyria 2 (2)
Evidence codes: EXP inferred from experiment; IAGP association of genotype and phenotype; ISO sequence orthology; ISS sequence or structural similarity

Genes annotated directly (6):
- ABCB6 (ATP binding cassette subfamily B member 6 (LAN blood group)): IAGP from ClinVar PMID:25741868; IAGP from ClinVar PMID:28492532
- ABCG2 (ATP binding cassette subfamily G member 2 (JR blood group)): ISS from MouseDO
- AREG (amphiregulin): EXP from CTD PMID:19267999
- BTC (betacellulin): EXP from CTD PMID:19267999
- EREG (epiregulin): EXP from CTD PMID:19267999
- FECH (ferrochelatase): EXP from CTD PMID:10464147; IAGP PMID:10942404; IAGP from ClinVar PMID:25741868; 4 more

Further genes annotated to more specific terms (2):
- ALAS2 (5'-aminolevulinate synthase 2)
- CLPX (caseinolytic mitochondrial matrix peptidase chaperone subunit X)
